DNA photolyase activity
Arabidopsis thaliana, Gene Ontology annotations

Catalysis of the repair of a photoproduct resulting from ultraviolet irradiation of two adjacent pyrimidine residues in DNA.

Identifier: GO:0003913
Parent terms: is a carbon-carbon lyase activity; is a catalytic activity, acting on DNA
Child terms with annotated genes: deoxyribodipyrimidine photo-lyase activity (6); DNA (6-4) photolyase activity (1)
Aspect: molecular function
Evidence codes: IDA direct assay; IEA electronic annotation

Genes annotated directly (1):
- PHR1: enables, IDA PMID:8990208; IDA PMID:9061951; IEA

Shown not to apply (1):
- CRY3 (cryptochrome 3)

Further genes annotated to more specific terms (5):
CRY1, CRY2, CRY3, PHR2, UVR3
